# MAP2K7 (mitogen-activated protein kinase kinase 7)

Organism: Homo sapiens
Source: KEA3, GTEx.coexp library
Content: genes co-expressed with the kinase across GTEx samples

Co-expressed genes (300):
ZNF282, MYOZ1, TBC1D17, MYBPC1, TOM1, CDK5RAP1, OBSCN, TBX1, POLR3E, GTF2IRD1, TRAPPC9, UBAC1, NFYC, BRD4, CHRNA10, SLC16A10, TRIM52-AS1, CACNG1, MKNK2, KLHL40, USP24, HSPBAP1, TNNC2, UNKL, HJV,
CNKSR1, MAU2, CHERP, RP9, CLTCL1, RAPSN, PRCC, KEAP1, RAI1-AS1, KPNA1, OSBPL11, PRICKLE3, WHAMM, KLHL21, TFEB, THAP3, CNNM3, RASA4B, CCDC174, DRG2, USF3, FOXJ2, RAF1, ZNF408, ITIH6,
ZXDC, TNNT1, IL6R, YY1AP1, RPUSD4, DDX59, ANKRD23, UBALD1, PITX2, WDR24, ALKBH1, MRPL38, ZBTB43, CUL4A, LINGO4, IDI2, TUT4, UTP11, CKM, ATG4D, SPTB, PRDM10, THAP11, PHAF1, ZNF592,
EXOC3, RPAP1, SLC22A5, C22orf39, PRKCQ, WDR74, RORC, PVRIG, CYB5R1, KLHL30, HDAC4, TMEM233, ZNF7, GPS2, ZNF579, KMT5C, SMG1, MAP3K14, STAC3, KCMF1, STRIT1, EYA4, TMEM201, SNRNP35, CHMP6,
PCNT, MAF1, ASB8, NRDE2, CDK11A, EIF2B4, FLII, RC3H1, UBOX5, ACVR2B-AS1, CDH15, ANKRD39, RNF31, TMEM161A, RANBP10, AXIN1, RASA4, PYGM, TAF3, MEF2D, ZNF142, LINC01996, KCNA7, P2RX6, MTG2,
ZNF787, NPLOC4, TBC1D25, KCNJ12, MEMO1, AKT1S1, TIGD5, MAPK12, JPH1, CACTIN, NSUN5, ZNF414, DEDD, HIF1AN, CMYA5, CAND2, PANK4, MIOS, ABCA5, TMEM11, YBX3, CASTOR3P, OPTN, VPS72, ZNF672,
EIF2B5, SMTNL2, UBE2G1, ZNF777, ASB16, SRRD, E4F1, ULK1, MAFA, TOLLIP-DT, ASB12, TNNI2, ZNF16, DUSP13B, TIMM44, NUBP2, WASH2P, PPP1R27, SPSB3, CRTC2, C19orf47, KAT8, GPATCH3, CTDNEP1, ASB2,
TMOD4, CHMP1B, TRIM7, TFIP11, RNPS1, FHIP1A, DHPS, EPS15L1, MYO18A, GMPR, NFIC, LBX1, UBE4B, USP13, ZNF784, LRRC47, MTMR14, TACC2, USP21, MRLN, KDM4B, TADA2B, SIX4, RPTOR, CCDC22,
STK40, ABCF1, SGF29, SLC29A2, TTN, UBXN1, KLHL41, METTL22, ATG16L1, TFAP4, PROB1, BIN1, GTF3C5, DPP9, MIB2, ARFGAP2, KDM7A, TUBA4A, PTCD1, INTS15, TMEM81, EGLN1, FAM89B, CLIP1, CNNM3-DT,
EEPD1, KAT14, STK25, GATAD2B, TOX4, ART1, FEM1A, EPC1, APBA3, RAD23A, DCAF8, PLCD4, HINFP, SART1, SH2B2, USP19, AMPD3, LINC02035, C2orf68, RNF123, IP6K3, KANSL2, ILKAP, VPS4A, UCP3,
ZNF460-AS1, MYF6, ADRM1, RYR1, EIF3G, NOL9, BRF2, ADSL, MIF4GD, JSRP1, PSMD3, TRDN, YJU2, ENO3, GYG1, BORCS6, NFKBIL1, TAF6L, RXRA, REXO4, FHL3, KDM5C, BEST3, TRIM72, ECPAS,
NRF1, CHRNB1, TRIM54, KCNJ11, COQ8A, PCIF1, TIMM29, BICRA, XAB2, ZRANB1, SESN1, CACNG6, ZNF865, MACROD1, EIF4EBP3, RPP25L, CDK11B, TRIM63, LENG1, RNF126, ZNF524, SAFB, GPATCH1, HEXIM2, TIMM17B
